# H1L.appp

Organism: Caenorhabditis elegans
Source: Alliance of Genome Resources curated wild-type expression

Postembryonic seam hypodermal cells, make alae; of pedigree H1L.appp.

Genes expressed here (1):
- lon-3 (Cuticle collagen lon-3): (Nematoda Life Stage, in situ reporter) PMID:12019225

Identifier: WBbt:0004774
Parent terms: is a se seam cell
